Organism: Homo sapiens
Source: DisGeNET, curated associations
Class: Congenital Abnormality

Associated genes (6):
- BMS1 (BMS1 ribosome biogenesis factor): score 0.80; CTD, ORPHANET, UNIPROT; 1 papers
- ITGB4 (integrin subunit beta 4): score 0.61; CTD, ORPHANET; 2 papers
- PLEC (plectin): score 0.41; ORPHANET; 1 papers
- DLL4 (delta like canonical Notch ligand 4): score 0.41; ORPHANET; 1 papers
- RHOA (ras homolog family member A): score 0.30; CTD; 1 papers
- GJB6 (gap junction protein beta 6): score 0.30; CTD; 0 papers

Disease: Aplasia Cutis Congenita
UMLS: C0282160
